# negative regulation of immunological synapse formation

Organism: Macaca mulatta
Source: Gene Ontology annotations
Aspect: biological process
Evidence codes: IEA electronic annotation

Any process that stops, prevents or reduces the frequency, rate or extent of immunological synapse formation.

Genes annotated directly (1):
- HAVCR2 (hepatitis A virus cellular receptor 2): involved in, IEA

Identifier: GO:2000521
Synonyms: negative regulation of formation of immunological synapse
Parent terms: is a negative regulation of lymphocyte activation; is a regulation of immunological synapse formation
Regulates: negatively regulates immunological synapse formation
